# peptidyl-proline dioxygenase activity

Organism: Xenopus tropicalis
Source: Gene Ontology annotations
Aspect: molecular function
Evidence codes: IBA biological aspect of ancestor; IEA electronic annotation

Catalysis of the reaction: peptidyl L-proline + 2-oxoglutarate + O2 = peptidyl hydroxy-L-proline + succinate + CO2.

Genes annotated directly (1):
- ogfod1 (2-oxoglutarate and iron dependent oxygenase domain containing 1): enables, IEA; IBA

Further genes annotated to more specific terms (15):
p4ha3, LOC101734646, p3h2, LOC105945914, LOC101733740, p4htm, p3h3, LOC100492280, egln1, p4ha2, egln2, p4ha1, egln3, p3h1, LOC101734514

Identifier: GO:0031543
Parent terms: is a 2-oxoglutarate-dependent dioxygenase activity; is a catalytic activity, acting on a protein
Child terms with annotated genes: procollagen-proline dioxygenase activity (11); peptidyl-proline 3-dioxygenase activity (7); peptidyl-proline 4-dioxygenase activity (8)
